# UBAC2

Organism: Homo sapiens
Source: miEAA, miRTarBase mature

microRNAs (3):
hsa-miR-1-3p, hsa-miR-484, hsa-miR-92a-3p
